Set: PPM1D
Species: Homo sapiens
Database: Harmonizome dataset MSigDB Cancer Gene Co-expression Modules
Description: protein phosphatase, Mg2+/Mn2+ dependent, 1D. The protein encoded by this gene is a member of the PP2C family of Ser/Thr protein phosphatases. PP2C family members are known to be negative regulators of cell stress response pathways. The expression of this gene is induced in a p53-dependent manner in response to various environmental stresses. While being induced by tumor suppressor protein TP53/p53, this phosphatase negatively regulates the activity of p38 MAP kinase, MAPK/p38, through which it reduces the phosphorylation of p53, and in turn suppresses p53-mediated transcription and apoptosis. This phosphatase thus mediates a feedback regulation of p38-p53 signaling that contributes to growth inhibition and the suppression of stress induced apoptosis. This gene is located in a chromosomal region known to be amplified in breast cancer. The amplification of this gene has been detected in both breast cancer cell line and primary breast tumors, which suggests a role of this gene in cancer development. [provided by RefSeq, Jul 2008] (NCBI Entrez Gene Database, 8493)
Link: http://www.broadinstitute.org/gsea/msigdb/cards/GCM_PPM1D
Set type: co-expressed gene
Association: gene-gene associations by co-expression of genes across collections of microarray samples
Measurement: gene expression by microarray or RNA-seq

Genes (26):
- ANKRD50 (ankyrin repeat domain 50)
- CELF1 (CUGBP Elav-like family member 1)
- CEP170 (centrosomal protein 170)
- ESRRG (estrogen related receptor gamma)
- EXOC5 (exocyst complex component 5)
- KAT6B (lysine acetyltransferase 6B)
- KAT7 (lysine acetyltransferase 7)
- KMT5B (lysine methyltransferase 5B)
- LMNB1 (lamin B1)
- NAA25 (N-alpha-acetyltransferase 25, NatB auxiliary subunit)
- NUDT4 (nudix hydrolase 4)
- PARP6 (poly(ADP-ribose) polymerase family member 6)
- PPM1D (protein phosphatase, Mg2+/Mn2+ dependent 1D)
- PPM1E (protein phosphatase, Mg2+/Mn2+ dependent 1E)
- PTBP2 (polypyrimidine tract binding protein 2)
- RBM4B (RNA binding motif protein 4B)
- SMC3 (structural maintenance of chromosomes 3)
- SPAST (spastin)
- SYNC (syncoilin, intermediate filament protein)
- TOMM70 (translocase of outer mitochondrial membrane 70)
- USP37 (ubiquitin specific peptidase 37)
- VEZF1 (vascular endothelial zinc finger 1)
- WBP11 (WW domain binding protein 11)
- ZFTA (zinc finger translocation associated)
- ZHX1 (zinc fingers and homeoboxes 1)
- ZNF566 (zinc finger protein 566)
